GO term: P-type calcium transporter activity involved in regulation of cardiac muscle cell membrane potential
Species: Sus scrofa
Database: Gene Ontology annotations
Description: A calcium-transporting P-type ATPase activity involved in regulation of the plasma membrane potential.
Identifier: GO:0086039
Synonyms: calcium-transporting ATPase activity involved in regulation of cardiac muscle cell membrane potential
Parent terms: is a P-type calcium transporter activity
Aspect: molecular function
Evidence codes: IBA biological aspect of ancestor; IEA electronic annotation; ISS sequence or structural similarity

Genes annotated directly (1):
- ATP2A2 (ATPase sarcoplasmic/endoplasmic reticulum Ca2+ transporting 2): enables, ISS; IBA; IEA
